Set: LINC01943
Species: Homo sapiens
Database: Enrichr library lncHUB lncRNA Co-Expression
Set type: genes whose expression correlates most with the named gene across public RNA-seq samples
Resource: https://amp.pharm.mssm.edu/lnchub/

Genes (100):
ABI3, ACOT9, AIF1, AP2S1, APOBEC3H, ARHGAP25, ARPC5L, ATOX1, BACC1, BATF, BATF3, BCAS4, BOLA2, BOLA2-SMG1P6, BOLA2B, C1QA, CALHM6, CARD16, CASP4, CD72, CD80, CD86, CDC26, CKLF, CKLF-CMTM1,
CKS1B, CRTAM, DOK2, DTYMK, EHD1, EMP3, GEMIN7, GNGT2, GPR84, GSTO1, GTSF1L, GZMB, GZMH, HCST, IFI30, IFI35, IFNG, IGFLR1, IL12RB1, IL15RA, IL21R, IL2RA, ISG20, JOSD2, LAG3,
LGALS1, LSM10, LTA, LY96, MCTS1, MCUB, MRPL52, MSANTD3, NAA10, NECAP2, NFKBIE, NKG7, NOP10, NXT1, PFN1, PLAUR, PLEKHO1, POLE4, PPP1R18, PRF1, PSMA5, PSMB10, PSMB8, PSMB9, PSME2,
RBX1, RHOG, RNF181, RPA3, SCNM1, SH2D2A, SH3BGRL3, SLA2, SLAMF8, SLC25A19, SMIM12, SP140, SPHK1, TICAM2, TIPE2, TMSB10, TNFRSF4, TRNAU1AP, TSLIG1, TWF2, TYROBP, UBE2F, UBXN11, VAMP5, ZNF593
